# chemical compound accumulation: increased (astaxanthin)

Organism: Saccharomyces cerevisiae S288C
Source: Saccharomyces Genome Database phenotype annotations

Genes whose perturbation gives this phenotype (1):
- TDA4 (Tda4p): null, classical genetics PMID:35527251

Parent terms: is a chemical compound accumulation: increased
